pancreatic agenesis
Drosophila melanogaster, Alliance of Genome Resources disease annotations

A pancreas disease that is characterized by the failure of the pancreas to develop prior to birth.

Identifier: DOID:0050877
Synonyms: congenital pancreatic agenesis; congenital pancreatic hypoplasia; PAGEN; pancreatic hypoplasia
Parent terms: is a pancreas disease
Child terms with annotated genes: pancreatic agenesis 2 (1); pancreatic agenesis 1 (1); pancreatic hypoplasia-diabetes-congenital heart disease syndrome (1)
Evidence codes: IEA electronic annotation

Associated genes (1):
- CG18476 (uncharacterized protein): implicated via orthology, IEA based on ZNF808 (Hsa)

Further genes annotated to more specific terms (3):
Fer1 ind pnr
